Gene list: 18281482-Table1
Species: Homo sapiens
Database: Harmonizome dataset GeneSigDB Published Gene Signatures
Study: PMID:18281482
Link: http://genesigdb.org/genesigdb/signaturedetail.jsp?signatureId=18281482-Table1
Set type: PubMedID
Association: gene-PubMedID associations by PubMedID of publication reporting gene signature
Measurement: association by data aggregation

Genes (37):
FBXL2 IVD UBE4A AGER STK31 LACTB2 CACNA1S CXCR2 FAM216A JADE3 MAT2A LRP8 GREB1 ZNF200 ZNF783 OVGP1 RRAD CAPN3 MVK MAGEA11 SLC7A5 PDXDC1 SRSF1 TUBB4A CENPF
GABBR1 MPP3 TDRD9 PTGER4 TFDP1 DPEP1 NUP43 MMP11 WFS1 FABP6 TRIP13 NPTX2
